# Agomelatine Antidepressant Action

Organism: Homo sapiens
Source: Enrichr library Elsevier Pathway Collection
Set type: genes taking part in a curated pathway
Resource: http://www.transgene.ru/disease-pathways/

Genes (11):
CREB1, GAD1, GLS2, GNAI1, GNAQ, HTR2B, ITPR1, MTNR1A, PER1, PER2, SLC32A1
